Gene set: Metamorphopsia
Species: Homo sapiens
Database: Enrichr library DisGeNET
Set type: genes associated with a disease
Resource: https://www.disgenet.org

Genes (9):
TSEN2, BEST1, NR2E3, PRPH2, TTPA, TSEN34, CLN6, TSEN54, ATXN7
